Sonoda syndrome
Homo sapiens, Enrichr library Rare Diseases AutoRIF Gene Lists

Set type: genes associated with a disease
Resource: https://amp.pharm.mssm.edu/geneshot/

Genes (74):
BLM GLI3 SACS C6 TNF GJB2 L3MBTL1 AQP4 HBA1 EGFR NIPBL CD36 POMC SHH STAT1 ZNF263 RPL5 AQP1 C2 HLA-A CXCR1 CXCR2 CHAT ADIPOQ FLT3
POLE KCNA1 GPC3 OFD1 CD4 KCNE2 VDR MAG CD19 HLA-B CD44 CD33 MSC KCNE1 TTPA BRAF PALB2 LYST FGFR3 LAMB2 CSF3R CCL2 CAD CEBPA FANCC
UCN VEGFA CD5 SHBG IL10 ANG SCN5A CD7 INA KCNQ1 CCDC80 TEX9 CHST14 PAH NSD1 UBR5 KCNH2 GAN PIK3CD MVP CD14 ANK2 KRAS HRAS
